Organism: Macaca mulatta
Source: Gene Ontology annotations
Aspect: molecular function
Evidence codes: IBA biological aspect of ancestor

Genes annotated directly (1):
- IPMK (inositol polyphosphate multikinase): enables, IBA

Further genes annotated to more specific terms (1):
- ITPK1 (inositol-tetrakisphosphate 1-kinase)

GO term: inositol tetrakisphosphate kinase activity
Catalysis of the reaction: inositol tetrakisphosphate + ATP = inositol pentakisphosphate + ADP.
Identifier: GO:0051765
Parent terms: is a phosphotransferase activity, alcohol group as acceptor; is a inositol phosphate kinase activity
Child terms with annotated genes: inositol-1,4,5,6-tetrakisphosphate 3-kinase activity (1); inositol-1,3,4,5-tetrakisphosphate 6-kinase activity (2); inositol-3,4,5,6-tetrakisphosphate 1-kinase activity (1); inositol-1,3,4,6-tetrakisphosphate 5-kinase activity (1)
